Organism: Homo sapiens
Source: Enrichr library Jensen DISEASES
Set type: genes associated with a disease
Resource: http://diseases.jensenlab.org/

Genes (15):
ATP5PO CALCA CASQ1 CD79A HLA-DQA1 LINC01193 NCOA4 PICALM PRSS3 RET SELENOS SLC5A5 TG TPO TSHR

Set: Autoimmune thyroiditis
